# positive regulation of DNA-templated transcription

Organism: Candida albicans SC5314
Source: Gene Ontology annotations
Aspect: biological process
Evidence codes: IBA biological aspect of ancestor; IDA direct assay; IEA electronic annotation; IMP mutant phenotype; ISS sequence or structural similarity; NAS non-traceable author statement; TAS traceable author statement

Any process that activates or increases the frequency, rate or extent of cellular DNA-templated transcription.

Genes annotated directly (15):
- CAALFM_C307050WA (uncharacterized protein): acts upstream of or within, IEA
- CTA1 (Cta1p): acts upstream of or within, TAS PMID:10341421
- CTA2 (Cta2p): acts upstream of or within, NAS PMID:15218092; TAS PMID:10341421
- CTA24 (Cta24p): acts upstream of or within, NAS PMID:15218092
- CTA26 (Cta26p): acts upstream of or within, NAS PMID:15218092
- CTA3 (Cta3p): acts upstream of or within, TAS PMID:10341421
- CTA4 (oleate-activated transcription factor): acts upstream of or within, TAS PMID:10341421
- CTA6 (Cta6p): acts upstream of or within, TAS PMID:10341421
- CTA7 (Cta7p): acts upstream of or within, TAS PMID:10341421
- CTA8 (stress-responsive transcription factor): acts upstream of or within, TAS PMID:10341421
- CTA9 (Cta9p): acts upstream of or within, TAS PMID:10341421
- GCN4 (amino acid starvation-responsive transcription factor): acts upstream of or within, IDA PMID:15946869
- GLN3 (nitrogen-responsive transcriptional regulator): acts upstream of or within, IMP PMID:17369441; ISS PMID:17369441
- RBF1 (Rbf1p): acts upstream of or within, IDA PMID:9043119
- RGT1 (Rgt1p): acts upstream of or within, IMP PMID:17605131

Genes annotated directly: involved in, IBA (7):
RSC8, CAALFM_CR03330WA, RSC9, CAALFM_C204620WA, NUP85, CAALFM_C202110CA, SPP1

Further genes annotated to more specific terms (141):
- ACE2 (DNA-binding transcription factor)
- AFT2 (Aft2p)
- AHR1 (Zn(II)2Cys6 transcription factor AHR1)
- ARO80 (Aro80p)
- ASG1 (Asg1p)
- ASH1 (DNA-binding transcription repressor)
- BAS1 (Myb-related transcription factor BAS1)
- BCR1 (transcription factor BCR1)
- BUR2 (Bur2p)
- CAALFM_C104090CA (uncharacterized protein)
- CAALFM_C107340WA (chromatin-remodeling ATPase)
- CAALFM_C109110WA (uncharacterized protein)
- CAALFM_C111690WA (uncharacterized protein)
- CAALFM_C114080WA (snoRNA-binding rRNA-processing protein)
- CAALFM_C201870CA (uncharacterized protein)
- CAALFM_C202120WA (RNA polymerase specificity factor)
- CAALFM_C205640WA (uncharacterized protein)
- CAALFM_C205860CA (uncharacterized protein)
- CAALFM_C207370WA (uncharacterized protein)
- CAALFM_C210700CA (uncharacterized protein)
- CAALFM_C301310WA (putative ATPase)
- CAALFM_C302260CA (cyclin-dependent serine/threonine protein kinase)
- CAALFM_C306150WA (uncharacterized protein)
- CAALFM_C400390WA (chromatin-binding transcription coactivator)
- CAALFM_C505150CA (protein-lysine N-methyltransferase)
- CAALFM_C601040CA (RNA helicase)
- CAALFM_C700070CA (uncharacterized protein)
- CAALFM_CR00430CA (uncharacterized protein)
- CAALFM_CR03510WA (uncharacterized protein)
- CAP1 (DNA-binding transcription factor)
- CAT8 (DNA-binding transcription factor)
- CDC5 (polo kinase)
- CDC73 (Cdc73p)
- CGA1
- CPH1 (homeodomain family transcription factor)
- CPH2 (Cph2p)
- CTF1 (Ctf1p)
- CTM1 (cytochrome c lysine N-methyltransferase)
- CUP2 (Cup2p)
- EFG1 (KilA-N domain-containing central transcriptional regulator EFG1)
- EFH1 (KilA-N domain-containing transcriptional regulator EFH1)
- ESS1 (peptidylprolyl isomerase)
- FGR27 (Fgr27p)
- FHL1 (Fhl1p)
- FLO8 (Flo8p)
- FUN30
- GAL4 (galactose-responsive transcription factor)
- GAT1 (Gat1p)
- GCN5 (histone acetyltransferase)
- GLC7 (type 1 serine/threonine-protein phosphatase catalytic subunit)
- GLE1 (nucleoporin)
- GPX3 (Gpx3p)
- GRF10 (Grf10p)
- GZF3 (Gzf3p)
- HAC1 (transcription factor)
- HAL9 (Hal9p)
- HAP31 (Hap31p)
- HMO1 (Hmo1p)
- HMS1 (Hms1p)
- HOT1
- HST7 (mitogen-activated protein kinase kinase)
- IFH1 (Ifh1p)
- INO2 (Ino2p)
- INO4 (Ino4p)
- ISW2 (DNA translocase)
- JIP5 (Jip5p)
- KIN28
- LYS14 (Lys14p)
- LYS142 (Lys142p)
- LYS143 (Lys143p)
- LYS144 (Lys144p)
- MAC1 (Mac1p)
- MBP1 (transcription factor)
- MCM1 (transcription factor)
- MED16 (Med16p)
- MED18 (Med18p)
- MET4 (Met4p)
- MRR1 (Mrr1p)
- MSS11 (Mss11p)
- MTLA2 (Mtla2p)
- MTLALPHA1
- NAN1 (Nan1p)
- NDT80 (transcription factor)
- PPR1 (Ppr1p)
- PUT3 (Put3p)
- PWP1 (rRNA-processing protein)
- RAD9 (chromatin-binding protein)
- REP1 (Rep1p)
- RFG1 (HMG domain-containing transcriptional repressor)
- RIM101 (alkaline-responsive transcriptional regulator)
- RLM1 (Rlm1p)
- RON1
- RPT4 (proteasome regulatory particle base subunit)
- RTG1 (Rtg1p)
- RTG3 (Rtg3p)
- SFL2 (Sfl2p)
- SFP1 (zinc-coordinating transcription factor)
- SFU1 (Sfu1p)
- SKN7 (kinase-regulated stress-responsive transcription factor)
- SNF1 (AMP-activated serine/threonine-protein kinase catalytic subunit)
- SNF2 (SWI/SNF catalytic subunit)
- SNF5 (Snf5p)
- SPT23 (Spt23p)
- SRB9 (Srb9p)
- SSN3 (cyclin-dependent serine/threonine protein kinase)
- SSN8 (cyclin-dependent protein serine/threonine kinase regulator)
- STB5 (Stb5p)
- STH1
- STP1 (Stp1p)
- STP2 (Stp2p)
- SWI1 (Swi1p)
- SWI4 (SBF complex DNA-binding subunit)
- SWI6 (transcriptional regulator)
- TAC1 (Tac1p)
- TBF1 (Tbf1p)
- TEC1 (transcription factor TEC1)
- TFG1 (transcription factor IIF subunit)
- TOR1 (phosphatidylinositol kinase-related protein kinase)
- TSA1 (thioredoxin peroxidase)
- TSA1B (Tsa1bp)
- TYE7 (regulatory transcription factor TYE7)
- UGA3 (Uga3p)
- UPC2 (Upc2p)
- UTP15 (snoRNA-binding rRNA-processing protein)
- WOR1 (transcription factor WOR1)
- YBP1 (Ybp1p)
- YPK1
- ZCF10 (Zcf10p)
- ZCF13 (Zcf13p)
- ZCF16 (Zcf16p)
- ZCF17 (Zcf17p)
- ZCF20 (Zcf20p)
- ZCF21 (Zcf21p)
- ZCF24 (Zcf24p)
- ZCF25 (Zcf25p)
- ZCF26 (Zcf26p)
- ZCF29 (Zcf29p)
- ZCF32 (Zcf32p)
- ZCF35 (Zcf35p)
- ZCF9 (Zcf9p)
- ZNC1 (Znc1p)

Identifier: GO:0045893
Synonyms: positive regulation of cellular transcription, DNA-dependent; positive regulation of transcription, DNA-dependent; positive regulation of transcription, DNA-templated; up regulation of transcription, DNA-dependent; up-regulation of transcription, DNA-dependent; upregulation of transcription, DNA-dependent
Parent terms: is a regulation of DNA-templated transcription; is a positive regulation of RNA biosynthetic process
Regulates: positively regulates DNA-templated transcription
Child terms with annotated genes: positive regulation of DNA-templated transcription, elongation (8); positive regulation of mating-type specific transcription, DNA-templated (2); positive regulation of transcription by RNA polymerase I (7); positive regulation of transcription by RNA polymerase II (136); carbon catabolite activation of transcription (6); positive regulation of termination of DNA-templated transcription (1); positive regulation of DNA-templated transcription initiation (6)
